chromosome 22q11.2 deletion syndrome, distal
Homo sapiens, Alliance of Genome Resources disease annotations

A chromosomal deletion syndrome that has material basis in deletion of the chromosome 22q11.2 region, distinct from DiGeorge syndrome and velocardiofacial syndrome.

Identifier: DOID:0060413
Synonyms: DiGeorge syndrome and Velocardiofacial syndrome; distal 22q11.2 microdeletion syndrome
Parent terms: is a 22q11 Deletion Syndrome
Evidence codes: IEA electronic annotation

Associated genes (15):
- MRPL40 (mitochondrial ribosomal protein L40): implicated via orthology, IEA based on mrpl-40 (Cel)
- TXNRD2 (thioredoxin reductase 2): implicated via orthology, IEA based on trxr-2 (Cel)
- TANGO2 (transport and golgi organization 2 homolog): implicated via orthology, IEA based on hrg-9 (Cel)
- MED15 (mediator complex subunit 15): implicated via orthology, IEA based on mdt-15 (Cel)
- CDC45 (cell division cycle 45): implicated via orthology, IEA based on evl-18 (Cel)
- SLC25A1 (solute carrier family 25 member 1): implicated via orthology, IEA based on K11H3.3 (Cel)
- PI4KAP2 (phosphatidylinositol 4-kinase alpha pseudogene 2): implicated via orthology, IEA based on pifk-1A (Cel)
- SNAP29 (synaptosome associated protein 29): implicated via orthology, IEA based on snap-29 (Cel)
- DGCR8 (DGCR8 microprocessor complex subunit): implicated via orthology, IEA based on pash-1 (Cel)
- PI4KA (phosphatidylinositol 4-kinase alpha): implicated via orthology, IEA based on pifk-1A (Cel)
- HIRA (histone cell cycle regulator): implicated via orthology, IEA based on hira-1 (Cel)
- TRMT2A (tRNA methyltransferase 2A): implicated via orthology, IEA based on trm-2A (Cel)
- TRMT2B (tRNA methyltransferase 2B): implicated via orthology, IEA based on trm-2A (Cel)
- TBX1 (T-box transcription factor 1): implicated via orthology, IEA based on mls-1 (Cel)
- PRODH (proline dehydrogenase 1): implicated via orthology, IEA based on prdh-1 (Cel)
